TIMM17B
Homo sapiens, miEAA, miRTarBase mature

microRNAs (2):
hsa-miR-3176 hsa-miR-98-5p
